protein/peptide modification: increased (4-nitroquinoline N-oxide)
Saccharomyces cerevisiae S288C, Saccharomyces Genome Database phenotype annotations

Parent terms: is a protein/peptide modification: increased

Genes whose perturbation gives this phenotype (1):
- SMY2 (Smy2p): null, classical genetics, accumulation of ubiquitin conjugates in the smy2 null mutant is further exacerbated in the presence  PMID:36288698
